caudal fin fat
Danio rerio, ZFIN single-gene phenotypes, by affected structure or process

Subcutaneous adipose tissue deposit at the base of the caudal fin.

Identifier: ZFA:0005767
Synonyms: tail fin fat
Parent terms: is a anatomical entity; is a subcutaneous fat; part of caudal fin
Aspect: zebrafish anatomy

Genes whose perturbation gives this phenotype (1):
- mcu (mitochondrial calcium uniporter): (increased amount) mcu<tpl124/tpl124> ZDB-PUB-190328-5
